Relations of Homo sapiens GADD45A in curated interaction databases, through Pathway Commons

GADD45A interacts with ADAP1 (IntAct/BioGRID) [PMID 21900206]; AICDA (IntAct) [PMID 21722948]; APEX1 (BioGRID) [PMID 23485469]; ASCC2 (IntAct/BioGRID) [PMID 21988832]; AURKA (BioGRID) [PMID 16772293, 20460379]; BAG6 (BioGRID) [PMID 21900206]; BCL2L11 (BioGRID) [PMID 15899854]; BTRC (BioGRID) [PMID 26022109]; CBX4 (BioGRID) [PMID 33961781]; CBY2 (IntAct/BioGRID) [PMID 27107012]; CCNB1 (BIND/BioGRID) [PMID 12124778]; CDAN1 (DIP) [PMID 10973963]; CDK1 (BIND/DIP/BioGRID/HPRD) [PMID 10362260, 10747892, 10973963, 12124778, 15644315, 16772293 and 2 more]; CDK11A (BioGRID) [PMID 21988832, 26885618]; CDKN1A (BioGRID/HPRD) [PMID 7478594, 10912791, 10973963, 15644315, 16772293, 22058036]; CENPB (IntAct/BioGRID) [PMID 21900206]; CHD3 (IntAct/BioGRID) [PMID 21900206]; CLEC3B (IntAct/BioGRID) [PMID 21900206]; CNOT9 (IntAct/BioGRID) [PMID 32296183]; CRELD2 (IntAct) [PMID 21900206]; DCTN2 (IntAct/BioGRID/HPRD) [PMID 16189514, 21988832, 32296183]; DDX19B (BioGRID) [PMID 33961781]; DNAJC13 (IntAct/BioGRID) [PMID 21900206]; DNMT1 (BioGRID) [PMID 22135303]; DYNC1H1 (IntAct) [PMID 32814053].
GADD45A interacts with EEF1A1 (IntAct/BioGRID) [PMID 15644315, 15899854, 21900206]; EEF1G (IntAct/BioGRID) [PMID 21900206]; EGR1 (BIND) [PMID 15616591]; ERCC5 (IntAct/DIP) [PMID 17268471]; ERG28 (IntAct/BioGRID) [PMID 21900206]; ESR1 (BioGRID) [PMID 10872826]; FAM83D (IntAct/BioGRID) [PMID 21900206]; FAS (IntAct/BioGRID) [PMID 21988832]; FBN3 (IntAct/BioGRID) [PMID 21900206]; FTL (IntAct/HPRD) [PMID 16169070]; GADD45B (BioGRID/HPRD) [PMID 11498536]; GADD45G (BioGRID/HPRD) [PMID 11498536]; GADD45GIP1 (BIND/IntAct/BioGRID/HPRD) [PMID 12716909]; GAPDH (IntAct/BioGRID) [PMID 21900206]; GBP2 (IntAct/BioGRID) [PMID 21900206]; GNB2 (IntAct/BioGRID) [PMID 21900206]; H1-1 (HPRD) [PMID 10022855]; H2AC11 (HPRD) [PMID 10022855]; H2AC13 (HPRD) [PMID 10022855]; H2AC15 (HPRD) [PMID 10022855]; H2AC16 (HPRD) [PMID 10022855]; H2AC17 (HPRD) [PMID 10022855]; H2BC21 (HPRD) [PMID 10022855]; H3-4 (HPRD) [PMID 10022855]; HNRNPA0 (BioGRID) [PMID 20932473].
GADD45A interacts with HNRNPA1 (BioGRID) [PMID 25324306]; IGHM (IntAct/BioGRID) [PMID 21900206]; IGSF21 (IntAct/BioGRID) [PMID 21900206]; ING4 (BioGRID) [PMID 23388825]; JMJD1C (IntAct/BioGRID) [PMID 21900206]; KAT14 (BioGRID) [PMID 33961781]; KHSRP (IntAct/BioGRID) [PMID 21900206]; KLK6 (IntAct) [PMID 32814053]; LMO4 (IntAct/BioGRID) [PMID 21900206]; LNX2 (IntAct/BioGRID) [PMID 27107012]; LRIF1 (BioGRID) [PMID 33961781]; MAP2K6 (IntAct/BioGRID) [PMID 12052864, 25241761]; MAP3K4 (IntAct/BioGRID/HPRD) [PMID 9827804, 12052864, 33961781]; MAPK1 (BioGRID) [PMID 20932473]; MAPK14 (HPRD) [PMID 12748288]; MASP1 (IntAct/BioGRID) [PMID 21900206]; MAX (BIND) [PMID 12808131]; MDM2 (BioGRID) [PMID 23563151]; MICAL1 (IntAct/BioGRID) [PMID 21900206]; MIDN (IntAct/BioGRID) [PMID 21900206]; MPP1 (IntAct/BioGRID) [PMID 21900206]; MTOR (BioGRID) [PMID 23329839]; NKIRAS2 (BioGRID) [PMID 33961781]; NPM1 (BioGRID/HPRD) [PMID 10872826, 15644315, 16772293]; NRBP1 (IntAct/BioGRID) [PMID 21900206].
GADD45A interacts with NUCB2 (IntAct/BioGRID) [PMID 21988832]; PALD1 (BioGRID) [PMID 33961781]; PARVG (IntAct/BioGRID) [PMID 32296183]; PCNA (BIND/IntAct/DIP/BioGRID/HPRD) [PMID 7478510, 7784094, 7973727, 9178907, 9705499, 10828065 and 7 more]; PEAK1 (BioGRID) [PMID 33961781]; PFKFB4 (IntAct/BioGRID) [PMID 21900206]; PML (BioGRID) [PMID 10872826]; PPARA (HPRD) [PMID 10872826]; PRR14L (BioGRID) [PMID 33961781]; PSMC3 (BioGRID) [PMID 21988832]; PTN (IntAct/BioGRID) [PMID 21900206]; PTPRK (BioGRID) [PMID 21988832]; PUS1 (BioGRID) [PMID 33961781]; QARS1 (IntAct/BioGRID) [PMID 21900206]; RAI1 (IntAct/BioGRID) [PMID 21900206]; RARA (BioGRID) [PMID 10872826, 15644315, 16772293]; RBPJ (IntAct/BioGRID) [PMID 21900206]; RPS2 (IntAct/BioGRID) [PMID 21900206]; RPS7 (BioGRID) [PMID 23563151]; RXRA (IntAct/BioGRID/HPRD) [PMID 10872826, 21900206]; SETX (BioGRID) [PMID 33961781]; SH3GLB1 (IntAct/BioGRID) [PMID 21988832]; SPTBN4 (IntAct/BioGRID) [PMID 21900206]; STAT3 (BioGRID) [PMID 23329839]; SYNE4 (IntAct/BioGRID) [PMID 21900206].
GADD45A interacts with TAF1 (BIND) [PMID 12808131]; TDG (IntAct) [PMID 21722948]; TIAL1 (BioGRID) [PMID 20932473]; TLE1 (IntAct/BioGRID) [PMID 21900206]; TOP3B (BioGRID) [PMID 35748872]; TP53 (IntAct/BioGRID) [PMID 21900206]; TRMT2A (BioGRID) [PMID 33961781]; UBE2D1 (IntAct/BioGRID) [PMID 21900206]; UBR1 (IntAct/BioGRID) [PMID 21900206]; UPF1 (BioGRID) [PMID 31732746]; VIM (IntAct/BioGRID) [PMID 21900206]; ZHX1 (IntAct/BioGRID) [PMID 21900206]; ZNF135 (IntAct/BioGRID) [PMID 21900206]; ZZZ3 (BioGRID) [PMID 33961781].
GADD45A is in a complex with CCNB1 (CORUM) [PMID 12124778]; CDK1 (CORUM) [PMID 12124778]; PCNA (CORUM) [PMID 12124778].